Organism: Danio rerio
Source: FishEnrichr library GO Biological Process GeneRIF
Set type: genes linked to the term through PubMed papers that mention both

Genes (14):
- tmsb4x (thymosin beta 4 X-linked)
- npnta (nephronectin a)
- klf4 (KLF transcription factor 4)
- cemip2 (cell migration inducing hyaluronidase 2)
- crip2 (cysteine rich protein 2)
- hdac5 (histone deacetylase 5)
- pkd2 (polycystic kidney disease 2)
- actc2 (actin, alpha, cardiac muscle 2)
- bmp4 (bone morphogenetic protein 4)
- fbn3 (fibrillin 3)
- nr2f1a (nuclear receptor subfamily 2, group F, member 1a)
- has2 (hyaluronan synthase 2)
- klf2a (KLF transcription factor 2a)
- 192346

Set: endocardial cushion development (GO:0003197)
